Organism: Danio rerio
Source: Alliance of Genome Resources disease annotations
Evidence codes: IEA electronic annotation

Associated genes (2):
- csnk1db (casein kinase 1, delta b): implicated via orthology, IEA based on CSNK1D (Hsa)
- csnk1da (casein kinase 1, delta a): implicated via orthology, IEA based on CSNK1D (Hsa)

Disease: advanced sleep phase syndrome 2
An advanced sleep phase syndrome that has material basis in heterozygous mutation in the CSNK1D gene on chromosome 17q25.
Identifier: DOID:0110012
Synonyms: familial advanced sleep phase syndrome 2; FASPS2
Parent terms: is a advanced sleep phase syndrome
